Relations of Homo sapiens MIR484 in curated interaction databases, through Pathway Commons

MIR484 interacts with RIGI (BioGRID) [PMID 32513696].